Organism: Mus musculus
Source: Enrichr library Allen Brain Atlas
Set type: genes expressed above or below the brain average in a brain structure
Resource: http://www.brain-map.org/

Up-regulated or higher (301):
Zeb2, Cdh18, Map3k5, Mybl1, Usp37, Mcam, Ccn3, Eef1d, Dlgap4, Smap1, Nr3c1, Nipal3, Chrna2, Pcsk5, Ap2s1, Lpcat4, Rxfp1, Slc35f1, Hmgcr, Cwh43, Rrm2, Aldh1b1, Phf5a, Syt7, Svop,
Cacnb4, Hs3st2, Rell1, Ctps1, Chrd, St6galnac2, Gng12, Igfbp4, Clk3, Tbc1d25, KIAA1462, Ccdc12, Apba2, Kcnmb4, Nudt4, Kctd17, Ccn1, CCL21, Gabrp, C9ORF16, Zfpm2, Dkk3, Gata1, Agxt2, Hivep1,
Trak2, Syt16, Hecw2, Or2ag1, Epn2, Ppid, Tbr1, Slc4a10, Arnt2, Rai14, Ppme1, St6galnac5, Lypd6, Ndst1, Lgals2, Maf1, Mmp17, Bmp3, Ybx2, Prap1, Fxyd7, Fam131b, Fgf5, Tle4, Pak5,
Uap1, Tmem132a, Herc4, Zbtb16, Actc1, Zyg11a, Igsf9b, Jam3, Brd9, Nfix, Or10j5, Jup, Gipc1, Bcl11a, Fbln2, Top2a, B3galt2, Vps13a, Cdipt, Lratd2, Dyrk2, Atrx, Psd3, Egr3, Nr4a1,
Pdlim1, Sfxn3, Septin7, Sv2b, Hip1r, Lrfn2, Nus1, Grp, Opn1mw, Dennd5b, Plcl2, Rock2, Pcdha12, Thbs4, Trhde, Nr3c2, Ptges3l, Wdr86, Gnb1, Adgrf1, Chrm3, Klf10, KIAA1045, Doc2a, Satb1,
Acta1, Tmem200a, Cpox, Stx1a, Chrna5, Baz2a, Eps15, Klhl2, Osbpl3, Add1, Rgs11, C16ORF91, Tmem63c, Prrg4, Hao2, Cd79b, Slc15a4, Nr4a3, Rasal1, KIAA1217, Frmpd4, Fam163b, Pde1a, Ergic2, Top2b,
Raph1, Sirpa, Ptp4a1, Fosb, Id2, Meis3, Satb2, Ccn2, Khdrbs3, Srd5a2, Fbxl5, Mmp8, Tspan14, KIAA1107, Sstr4, Galnt9, Adam10, Golga7, Slc14a2, Rnpep, Septin3, Kcnip3, Sulf2, Osbpl10, Ank,
Col5a1, Ctns, Pamr1, Sdk2, Arhgap32, Cplx3, Cxadr, Dip2b, Prkcb, Pgam5, Art1, Wipf2, Fmn2, Art3, TAS2R13, Ier5, Tpd52, Sharpin, Ttc9b, P4ha1, Nptx2, Ulk3, Chst3, Zfp365, Gpd2,
Rab26, Dusp3, Trpm5, Klhl8, Pim3, Sema3e, Sel1l3, Pias2, Grk3, Zdhhc9, Ssbp3, Trib1, Prickle1, Prkag2, Gba2, Sema5b, Gpr161, Sla, Cort, Stmn1, Rhbdl3, Slc1a2, Chsy3, Vipr1, Zswim5,
Snw1, Neurod6, Mical2, TAS2R40, Klf9, Prnp, Ephb6, Grm3, Slc60a1, Tle1, Dync2i1, Cap2, Fancd2, Mall, Atg5, C8ORF34, Csmd1, Dlg5, Kcnh7, Usp46, Myl4, Grik3, Col12a1, Septin8, St6gal2,
Cyb561, Serinc2, Tbc1d24, Rab3d, Rprm, Slc8a1, Trdmt1, Tanc2, Sema4d, Madd, Scg3, Fezf2, Sgtb, Tmem178, Adgra1, Ngef, Myo5a, Sirt6, Psmd2, Phka2, Cldnd1, C8ORF46, Nptx1, Gnl2, Krt80,
Samd8, Mmp16, Igsf21, Apbb1ip, Etv5, Spry2, Foxm1, Sox8, Sox10, Limch1, Cyp17a1, Tox, Smyd5, Abcb6, Cdh11, Arhgap25, Rab11fip4, Inppl1, Psmc2, Scai, Cr1l, Gjd3, Tyro3, Rtkn, Wnt16,
Dlk2

Down-regulated or lower (300):
Abcb4, Abcg2, Abhd5, Accs, Acyp2, Adam32, Adamts12, Adamts19, Adamts6, Adcy7, Adgrf5, Adm, Ahsg, Akap8, Ampd2, Amy2b, Angpt1, Ankrd2, Ankrd34c, Ankrd35, Ankrd55, Aox1, Arhgap24, Arhgef12, Arhgef16,
Ascc3, Atp11c, Atp13a4, Atp4a, Avil, Awat1, Bcl2l12, Bcl7c, C10ORF11, C12ORF29, C12ORF42, C3, C6ORF165, C9ORF64, Cachd1, Cacng4, Calb2, Card9, Catsperb, Cav1, Cavin1, Cblc, Cbln4, Ccdc137, Ccdc8,
Ccdc85a, Ccl19, Ccl28, Ccno, Cd302, Cd74, Cda, Cdc42ep5, Cdh17, Cdh22, Cep350, Cep55, Chsy1, Ciao1, Clcc1, Clcn5, Cldn9, Clec12a, Cmtm7, Cndp1, Col11a1, Comtd1, Cripto, Crot, Csnk1g3,
Dcdc5, Dennd1b, Dlk1, Dnajc1, Dnajc25, Dpy19l4, Dsg3, Dtna, Ebf1, Ebpl, Ece2, Ehd4, Eif6, Elmo3, Elovl5, Entpd3, Ephx1, Esr2, F2r, Fam20c, Fgl2, Fhl1, Fkbp14, Fshb, Fundc1,
Gabrg1, Gabrq, Gal, Galm, Galnt1, Gfus, Ggn, Glp1r, Gmps, Gnat3, Gpc5, Gpld1, Gpr153, Gpr171, Gprin2, Gpx1, Gtf3c5, Ngb, Haus8, Hc, Heph, Hlx, Hmga1, Homer3, Hsd17b14,
Hspb8, Ift52, Ikzf1, Impa2, Ints3, Irag1, Irf1, Isl1, Isoc1, Isyna1, Itga1, Itga2b, Itih5, Jmjd8, Katna1, Kctd9, Kera, Kmt5c, Lama1, Lamb2, Ldhd, Ldoc1, Lgals8, Lgsn, Lhx5,
Lim2, Lmbr1l, Lpar3, Lrrc49, Lrrcc1, Ltbp3, Lyzl1, Mab21l1, Mageb18, Map4k1, Gckr, Mapk12, Matn1, Mcf2, Mep1b, Mgarp, Mip, Mmrn2, Mpp4, Myl9, Mylk, Myo1f, Myom2, Nbeal2, Nccrp1,
Nfkbie, Nlrp5, Nphs2, Nsun5, Nup43, Nynrin, Oprm1, Or11h6, Orc3, P2ry10, Pappa, Pag1, Pappa2, Pard3, Pard6g, Parva, Patz1, Pctp, Pdik1l, Peg10, Peli3, Phospho2, Pias3, Pigm, Pigv, Pkd2l1,
Plcd4, Plekhf2, Pnpo, Postn, Ppcs, Prelp, Prss56, Ptgr2, Ptpn18, Pts, Qprt, Rab2b, Rab43, Rap2c, Rasa4, Rc3h1, Rcc1l, Rec8, Rerg, Rest, Ret, Rfxank, Rhbdd1, Rhbdf2, Rnase6,
Rnf151, Rnf222, Rrad, Rufy4, Samhd1, Sdc2, Sdcbp2, Sdsl, Sema3d, Serpind1, Sgpp1, Sgpp2, Shh, Slbp, Slc16a4, Slc22a15, Slc22a8, Slc26a2, Slc26a6, Slc41a3, Slc4a4, Slc6a12, Slc8a3, Slfnl1, Snx22,
Spag1, Sparc, Spry1, Sync, Tacr3, Tap1, TAS2R1, Tas2r139, Tbc1d4, Tbxas1, Polk, Tgif2lx1, Tlr1, Tmco4, Tmem120b, Tmem128, Tmem207, Tmem209, Tmem229a, Tmtc4, Tmub1, Tnfsf13b, Tnk1, Tonsl, Tram2,
Trdn, Triobp, Trpc7, Tspan8, TTC30A, Ttc39a, Ttll3, Txnrd3, Ube2f, Ublcp1, Ufsp1, UGT2B28, Usp18, Vat1l, Vpreb3, Vwa1, Yars2, Zbbx, Zfand5, Zfp423, Zfp521, Zfp618, Znhit6, Zup1

Set: sublayer 6b of CCx
